Organism: Dictyostelium discoideum
Source: Gene Ontology annotations
Aspect: molecular function
Evidence codes: IBA biological aspect of ancestor; IEA electronic annotation

Genes annotated directly (3):
- DDB_G0293098 (hypothetical protein): enables, IBA
- scrA (hypothetical protein): enables, IBA
- gmfA (ADF/cofilin-like domain-containing protein): enables, IEA; IBA

GO term: Arp2/3 complex binding
Binding to an Arp2/3 complex, a protein complex that contains two actin-related proteins, Arp2 and Arp3, and five novel proteins (ARPC1-5).
Identifier: GO:0071933
Parent terms: is a protein-containing complex binding
